Organism: Homo sapiens
Source: Enrichr library Rummagene kinases
Set type: gene sets mined from supplementary tables of open-access papers
Resource: https://rummagene.com/

Genes (42):
IFIT1B MTERF1 PPM1K LAIR1 SIPA1 NF1 CYBC1 CCDC9B SCN8A LPAR6 IFIT1 SFT2D2 SLC2A3 S100Z INSIG2 GPAA1 NMNAT3 MTHFS CDADC1 PIGBOS1 FCER1G IL10RB BCL3 USP28 MFSD11
DOK2 ATP6V0A2 SLC12A9 TMEM41B OPLAH ALCAM CD300LB RAB5IF CRIM1 AGFG1 LGR4 LAIR2 RHOU GSE1 SLC66A3 SLC2A14 PNPT1

Gene set: PMC10270496-cc9-5-e0929-s002.pdf-14-JAK3 JAK3
Study: PMC10270496
